Curated Gene Ontology annotations of one organism
Evidence codes: IDA direct assay; ISS sequence or structural similarity

superoxide dismutase activity (molecular function, GO:0004784)
- C0HK70 (Superoxide dismutase [Cu-Zn]): enables, IDA PMID:28185046

cytoplasm (cellular component, GO:0005737)
- C0HK70: located in, ISS

Organism: Zingiber officinale
